Organism: Homo sapiens
Source: Probes & Drugs

Targets (6):
- NANA: biochemical pActivity 5.8
- NEU1 (neuraminidase 1): biochemical pActivity 4.12; cellular pActivity 4.49
- NEU2 (neuraminidase 2): biochemical pActivity 4.55; cellular pActivity 4.36
- NEU3 (neuraminidase 3): biochemical pActivity 5.11; cellular pActivity 4.22
- NEU4 (neuraminidase 4): biochemical pActivity 5.08; cellular pActivity 4.15
- XK (X-linked Kx blood group antigen, Kell and VPS13A binding protein): biochemical pActivity 5.04

Compound: NEU5AC2EN
